pyridoxine deficiency anemia
Homo sapiens, Rat Genome Database disease ontology annotations

A nutritional deficiency disease that is characterized by normocytic anemia associated with deficiency of pyridoxine (vitamin B6), and has material basis in decreased intake, malabsorption, increased clearance or breakdown, and certain medications (eg isoniazid).

Identifier: DOID:8455
Synonyms: pyridoxine deficiency; vitamin B6 deficiencies; vitamin B6 deficiency; vitamin B6 deficiency syndrome
Parent terms: is a anemia; is a Vitamin B Deficiency
Evidence codes: ISO sequence orthology

Genes annotated directly (1):
- AHCY (adenosylhomocysteinase): ISO PMID:11575573
